# ZNF384 (zinc finger protein 384)

Organism: Homo sapiens
Source: ChEA3 tissue library, other lower GI
Content: genes co-expressed with the factor in samples of this tissue

Co-expressed genes (300):
CPSF7 GANAB ZC3H7B ATXN2L LDB1 MAU2 MAST2 CASC3 SEC24C RUSF1 PBX2 MBD1 SRCAP GNB1 DLST CHTF8 ANKRD52 NCSTN CALCOCO1 POM121 CNOT12 KDM5C HNRNPL APH1A USP19
UBE2Z TRPC4AP SLC35E2B SRPRA PYGO2 EEF2 CCAR2 SENP3 CTDSP2 QRICH1 SF3A1 HDGF ADD1 TENT4A WDR6 ARHGEF11 BCL2L2 KMT2D TRAPPC14 TFDP1 ERGIC1 U2AF2 RP11-45M22.4 LARP1 LENG8
PLCG1 DCAF8 GCN1 NOP9 TAOK2 UBE2Q1 HNRNPUL2-BSCL2 ZMIZ1 ACIN1 GTPBP2 DIDO1 PRRC2A SLC39A7 HNRNPUL2 MAML1 TSNARE1 PRRC2B ACLY DVL3 FAM168B DDX42 EIF2AK1 COPG1 NCOA5 NISCH
DAZAP2 RPL23AP42 ARHGEF17 SRRM2 SEPTIN8 PCNX3 PRPF8 MINK1 DDX39B SUN1 DNAJC11 DDB1 GPR107 UBA1 ARHGEF7 PI4KA RAB5B INPPL1 CTTN MFN2 LASP1 RP11-958N24.1 TMEM184B SMG5 RAB7A
BSDC1 RAI1 POFUT2 MLLT6 PEX5 SNRNP200 BRD1 KHNYN SNX33 CALML6 RPA1 SNRNP70 SH2B2 PABPC1 PHC1P1 AGRN NXF1 USP22 BRPF3 RAF1 ACTG1 TRIM26 DHX38 RHOA DAB2IP
SCAP RGP1 DDX23 ISY1-RAB43 PTPRS AKAP17A COPA SYNGAP1 PNMA1 KDM2A NPIPA1 TGOLN2 FAM219A CS AKAP8L SNX1 DAG1 SUPT6H CICP3 TSSK5P TMEM94 TATDN2 MAN2C1 PHC1 SIN3B
SREBF2 TFE3 ARAP1 HGSNAT TBC1D9B ZNF592 ZNF862 SMARCD1 CMTR1 APP AC006449.1 AC006449.2 MTA2 MLLT1 NFE2L1 ABCA2 MAP4 RAVER1 GGA3 NAXD NONO ABL1 NDST1 LTAP1 SMG7
TXNDC5 ADAR ELF4 NEK9 ARF3 REPIN1 IST1 TTYH3 PAN2 POLG ARID1A PKD1P1 TMEM248 PHF1 PPP2R5D CUL7 HNRNPF WASH5P CHMP4B TM9SF4 GABBR1 LAMP1 AC138969.4 EP400 ASXL1
EIF4G1 CTSZ MTFR1L ATXN1L ENGASE PIGS INTS3 STAT5B CIZ1 AC093162.5 FLII ADGRA2 TEX261 AC009336.19 MEGF8 RNF44 EIF3L RBM15B TRIM8 HSD17B1P1 USF1 CDK9 GSE1 ARHGEF1 COL6A1
RANBP10 TNPO2 RP11-690I21.1 OR13E1P ITPR3 TEKTIP1 SF1 CYFIP1 QSOX2 CHD3 LPCAT4 STAT2 NINL DCAF7 BCL9L CRAMP1 PEX19 RP11-434D2.10 CRTC2 SKI HERC2P2 IP6K1 VEGFA ERLIN1 TSPAN17
STX16 WDR1 AGPAT1 DCAF5 QARS YTHDF1 TSPOAP1 ANKHD1-EIF4EBP3 KLF13 ADAM33 CEP170B RCC2 RP11-350J20.9 PFN1 SBF1 RP11-274B21.4 RTL6 RBBP7 TBC1D20 XPO7 ZNF512B EXT2 ANAPC2 OSBP VPS39
TPD52L2 CASKIN1 SNX19 CRKL H6PD CAD CH17-431G21.1 MADD MEF2D SREBF1 KHSRP SAP130 YWHAH RP11-677M14.5 MATCAP1 CAP1 UBAP2L ARCN1 MEIS3P2 RP11-1212A22.4 RP11-514P8.6 RP11-242D8.3 RP11-22B23.2 MUS81 ZBTB40
